microRNA set: Nephrosclerosis
Species: Homo sapiens
Database: miEAA, MNDR precursor

microRNAs (551):
hsa-mir-3130-2, hsa-mir-1184-1, hsa-mir-204, hsa-mir-410, hsa-mir-515-2, hsa-mir-33a, hsa-mir-512-1, hsa-mir-627, hsa-mir-141, hsa-let-7e, hsa-mir-302a, hsa-mir-371a, hsa-mir-598, hsa-mir-488, hsa-mir-509-3, hsa-mir-1302-7, hsa-mir-630, hsa-mir-199a-1, hsa-mir-1246, hsa-mir-136, hsa-mir-570, hsa-mir-572, hsa-mir-1297, hsa-mir-454, hsa-let-7a-3,
hsa-mir-15b, hsa-mir-511, hsa-mir-769, hsa-mir-34b, hsa-mir-518a-2, hsa-mir-516a-1, hsa-mir-133b, hsa-mir-575, hsa-mir-1258, hsa-mir-190b, hsa-mir-545, hsa-mir-429, hsa-mir-335, hsa-mir-376a-2, hsa-let-7i, hsa-mir-657, hsa-mir-143, hsa-mir-30c-1, hsa-mir-144, hsa-mir-33b, hsa-mir-125a, hsa-mir-648, hsa-mir-3179-3, hsa-mir-28, hsa-mir-1233-2,
hsa-mir-150, hsa-mir-502, hsa-mir-548b, hsa-mir-1303, hsa-mir-27a, hsa-mir-103b-1, hsa-mir-526a-1, hsa-mir-214, hsa-mir-138-2, hsa-mir-520d, hsa-mir-655, hsa-mir-1296, hsa-mir-941-1, hsa-mir-302d, hsa-mir-632, hsa-mir-596, hsa-mir-600, hsa-mir-431, hsa-mir-3179-1, hsa-mir-127, hsa-mir-19b-1, hsa-mir-571, hsa-mir-941-3, hsa-mir-101-1, hsa-mir-376c,
hsa-mir-181b-2, hsa-mir-514a-2, hsa-mir-361, hsa-mir-506, hsa-mir-99b, hsa-mir-510, hsa-mir-202, hsa-mir-212, hsa-mir-484, hsa-mir-548a-2, hsa-mir-421, hsa-mir-675, hsa-mir-624, hsa-mir-367, hsa-mir-516b-2, hsa-mir-3130-1, hsa-mir-196a-1, hsa-mir-298, hsa-mir-372, hsa-mir-615, hsa-mir-493, hsa-mir-625, hsa-mir-187, hsa-mir-548d-1, hsa-mir-1231,
hsa-mir-373, hsa-mir-134, hsa-mir-30c-2, hsa-mir-19a, hsa-mir-608, hsa-mir-34a, hsa-mir-130b, hsa-mir-647, hsa-mir-3151, hsa-mir-499b, hsa-mir-200b, hsa-mir-519c, hsa-mir-122, hsa-mir-378f, hsa-mir-128-1, hsa-mir-523, hsa-mir-10b, hsa-mir-4306, hsa-mir-501, hsa-mir-323a, hsa-mir-105-1, hsa-mir-369, hsa-mir-642b, hsa-mir-450a-1, hsa-let-7b,
hsa-mir-148a, hsa-mir-550a-1, hsa-mir-1302-5, hsa-mir-599, hsa-mir-29c, hsa-mir-514a-1, hsa-mir-195, hsa-mir-320a, hsa-mir-492, hsa-mir-711, hsa-mir-494, hsa-mir-331, hsa-mir-873, hsa-mir-9-1, hsa-let-7a-2, hsa-mir-617, hsa-mir-199b, hsa-mir-433, hsa-mir-135a-2, hsa-mir-103a-2, hsa-mir-339, hsa-mir-124-3, hsa-mir-126, hsa-mir-1247, hsa-mir-498,
hsa-mir-1227, hsa-mir-550a-2, hsa-mir-186, hsa-mir-337, hsa-mir-507, hsa-mir-424, hsa-mir-125b-1, hsa-mir-1183, hsa-mir-633, hsa-mir-1302-8, hsa-mir-448, hsa-mir-660, hsa-mir-7-3, hsa-mir-1302-4, hsa-mir-133a-1, hsa-mir-708, hsa-mir-520c, hsa-mir-619, hsa-mir-595, hsa-mir-105-2, hsa-mir-183, hsa-mir-718, hsa-mir-379, hsa-mir-1285-1, hsa-mir-378d-2,
hsa-mir-942, hsa-mir-611, hsa-mir-18b, hsa-mir-129-2, hsa-mir-377, hsa-mir-323b, hsa-mir-1180, hsa-mir-26a-2, hsa-mir-564, hsa-mir-668, hsa-mir-326, hsa-mir-222, hsa-mir-23a, hsa-mir-320e, hsa-mir-1471, hsa-mir-629, hsa-mir-16-2, hsa-mir-153-2, hsa-let-7g, hsa-mir-2110, hsa-mir-30b, hsa-mir-1290, hsa-mir-3179-2, hsa-mir-513c, hsa-let-7c,
hsa-mir-138-1, hsa-mir-516b-1, hsa-mir-218-2, hsa-mir-196a-2, hsa-mir-374b, hsa-mir-513a-1, hsa-mir-27b, hsa-mir-551a, hsa-mir-767, hsa-mir-584, hsa-mir-223, hsa-mir-147b, hsa-mir-589, hsa-mir-527, hsa-mir-217, hsa-mir-103b-2, hsa-mir-758, hsa-mir-1302-2, hsa-mir-449c, hsa-mir-518b, hsa-mir-155, hsa-mir-944, hsa-mir-601, hsa-let-7d, hsa-mir-296,
hsa-mir-125b-2, hsa-mir-526b, hsa-mir-519e, hsa-mir-9-2, hsa-mir-99a, hsa-mir-628, hsa-mir-192, hsa-mir-603, hsa-mir-525, hsa-mir-411, hsa-mir-9-3, hsa-mir-342, hsa-mir-3163, hsa-mir-300, hsa-mir-330, hsa-mir-621, hsa-mir-513a-2, hsa-mir-362, hsa-mir-302c, hsa-mir-622, hsa-mir-561, hsa-mir-210, hsa-mir-486-1, hsa-mir-124-1, hsa-mir-1207,
hsa-mir-328, hsa-mir-194-2, hsa-mir-154, hsa-mir-497, hsa-mir-302e, hsa-mir-365b, hsa-mir-148b, hsa-mir-646, hsa-mir-569, hsa-mir-485, hsa-mir-1256, hsa-mir-518f, hsa-mir-567, hsa-mir-517c, hsa-mir-487b, hsa-mir-96, hsa-mir-520h, hsa-mir-591, hsa-mir-425, hsa-mir-636, hsa-mir-885, hsa-mir-521-2, hsa-mir-605, hsa-mir-149, hsa-mir-378h,
hsa-mir-1469, hsa-mir-514a-3, hsa-mir-181a-1, hsa-mir-31, hsa-mir-92a-1, hsa-mir-346, hsa-mir-659, hsa-mir-539, hsa-mir-182, hsa-mir-574, hsa-mir-345, hsa-mir-1224, hsa-mir-20a, hsa-mir-124-2, hsa-mir-106a, hsa-mir-520e, hsa-mir-1302-6, hsa-mir-378i, hsa-mir-612, hsa-mir-519a-2, hsa-mir-200a, hsa-mir-874, hsa-mir-224, hsa-mir-1236, hsa-mir-181b-1,
hsa-mir-26a-1, hsa-mir-142, hsa-mir-137, hsa-mir-577, hsa-mir-216a, hsa-mir-519a-1, hsa-mir-519d, hsa-mir-450a-2, hsa-mir-215, hsa-mir-181d, hsa-mir-381, hsa-mir-1234, hsa-mir-383, hsa-mir-133a-2, hsa-mir-1233-1, hsa-mir-509-2, hsa-mir-324, hsa-mir-516a-2, hsa-mir-208a, hsa-mir-382, hsa-mir-518a-1, hsa-mir-329-2, hsa-mir-216b, hsa-mir-520f, hsa-mir-616,
hsa-mir-517a, hsa-mir-432, hsa-mir-451a, hsa-mir-520g, hsa-mir-23b, hsa-mir-1915, hsa-mir-449b, hsa-mir-191, hsa-mir-1245a, hsa-mir-301a, hsa-mir-320c-1, hsa-mir-203a, hsa-mir-1302-3, hsa-mir-557, hsa-mir-1249, hsa-mir-495, hsa-mir-1245b, hsa-mir-744, hsa-mir-320d-2, hsa-mir-1229, hsa-let-7f-2, hsa-mir-135b, hsa-mir-198, hsa-mir-2861, hsa-mir-1-2,
hsa-mir-610, hsa-mir-218-1, hsa-mir-3186, hsa-mir-548a-1, hsa-mir-107, hsa-mir-376b, hsa-mir-302b, hsa-mir-491, hsa-mir-30e, hsa-mir-7-2, hsa-mir-1271, hsa-mir-642a, hsa-mir-130a, hsa-mir-197, hsa-mir-340, hsa-mir-614, hsa-mir-2355, hsa-mir-16-1, hsa-mir-151b, hsa-mir-422a, hsa-mir-518e, hsa-mir-1287, hsa-mir-384, hsa-mir-635, hsa-mir-938,
hsa-mir-592, hsa-mir-15a, hsa-mir-766, hsa-mir-93, hsa-mir-363, hsa-mir-661, hsa-mir-671, hsa-mir-376a-1, hsa-mir-935, hsa-mir-378c, hsa-mir-515-1, hsa-mir-378a, hsa-mir-4257, hsa-mir-490, hsa-mir-509-1, hsa-mir-518c, hsa-mir-1293, hsa-mir-221, hsa-mir-550a-3, hsa-mir-139, hsa-mir-522, hsa-mir-552, hsa-mir-409, hsa-mir-654, hsa-mir-542,
hsa-mir-106b, hsa-mir-652, hsa-mir-3940, hsa-mir-135a-1, hsa-mir-1909, hsa-mir-650, hsa-mir-512-2, hsa-mir-181a-2, hsa-mir-184, hsa-mir-193b, hsa-mir-302f, hsa-mir-1827, hsa-mir-1-1, hsa-mir-500a, hsa-mir-483, hsa-mir-664a, hsa-mir-188, hsa-mir-320c-2, hsa-mir-22, hsa-mir-455, hsa-mir-640, hsa-mir-152, hsa-mir-548c, hsa-mir-504, hsa-mir-1228,
hsa-mir-1302-1, hsa-mir-153-1, hsa-mir-489, hsa-mir-593, hsa-mir-95, hsa-mir-320b-2, hsa-mir-663a, hsa-mir-299, hsa-mir-10a, hsa-mir-194-1, hsa-mir-1266, hsa-mir-765, hsa-mir-1273c, hsa-mir-1299, hsa-mir-378d-1, hsa-mir-196b, hsa-mir-19b-2, hsa-mir-582, hsa-mir-3148, hsa-mir-499a, hsa-mir-24-1, hsa-mir-297, hsa-mir-922, hsa-mir-505, hsa-mir-550b-2,
hsa-mir-140, hsa-mir-1323, hsa-mir-520b, hsa-mir-92b, hsa-mir-146a, hsa-mir-320b-1, hsa-mir-378g, hsa-mir-129-1, hsa-mir-451b, hsa-let-7f-1, hsa-mir-933, hsa-mir-450b, hsa-mir-21, hsa-mir-98, hsa-mir-548d-2, hsa-mir-146b, hsa-mir-329-1, hsa-mir-449a, hsa-mir-18a, hsa-mir-1181, hsa-mir-658, hsa-mir-532, hsa-mir-638, hsa-mir-301b, hsa-mir-1972-1,
hsa-mir-524, hsa-mir-206, hsa-mir-17, hsa-mir-1285-2, hsa-mir-205, hsa-mir-132, hsa-mir-20b, hsa-mir-181c, hsa-mir-423, hsa-mir-378e, hsa-mir-1286, hsa-mir-1322, hsa-mir-30d, hsa-mir-151a, hsa-mir-29b-2, hsa-mir-3196, hsa-mir-637, hsa-mir-1202, hsa-mir-1260a, hsa-mir-34c, hsa-mir-1301, hsa-mir-128-2, hsa-mir-550b-1, hsa-mir-25, hsa-mir-190a,
hsa-mir-100, hsa-mir-24-2, hsa-mir-147a, hsa-mir-199a-2, hsa-mir-208b, hsa-mir-941-4, hsa-mir-92a-2, hsa-mir-500b, hsa-mir-30a, hsa-mir-526a-2, hsa-mir-101-2, hsa-mir-29a, hsa-mir-641, hsa-mir-544b, hsa-mir-200c, hsa-mir-548a-3, hsa-mir-662, hsa-mir-26b, hsa-mir-185, hsa-mir-583, hsa-mir-7-1, hsa-mir-29b-1, hsa-mir-487a, hsa-mir-1305, hsa-mir-370,
hsa-mir-520a, hsa-mir-519b, hsa-mir-508, hsa-mir-1179, hsa-mir-193a, hsa-mir-521-1, hsa-mir-663b, hsa-mir-103a-1, hsa-mir-320d-1, hsa-mir-503, hsa-mir-145, hsa-mir-211, hsa-mir-1275, hsa-mir-338, hsa-mir-374a, hsa-mir-452, hsa-mir-365a, hsa-mir-325, hsa-mir-513b, hsa-mir-760, hsa-let-7a-1, hsa-mir-32, hsa-mir-602, hsa-mir-378b, hsa-mir-590,
hsa-mir-544a
